Organism: Mus musculus
Source: Alliance of Genome Resources disease annotations
Evidence codes: IEA electronic annotation; TAS traceable author statement

Associated genes (2):
- Myh8 (myosin, heavy polypeptide 8, skeletal muscle, perinatal): implicated via orthology, IEA based on MYH8 (Hsa)
- Prkar1a (protein kinase, cAMP dependent regulatory, type I, alpha): implicated, TAS (Prkar1a<tm1Gsm>) PMID:15371594; TAS (Prkar1a<tm1.2Lsk>) PMID:15930266; TAS (Prkar1a<tm1.1Lsk>) PMID:15930266; 1 more | implicated via orthology, IEA based on PRKAR1A (Hsa)

Disease: Carney complex
A syndrome characterized by myxomas, spotty pigmentation of the skin and endocrine overactivity.
Identifier: DOID:0050471
Synonyms: CAR; Carney complex, type 1; Carney complex, type 2; Carney complex, type I; Carney complex, type II; Carney Myxoma Endocrine Complex
Parent terms: is a autosomal dominant disease; is a syndrome; is a Skin Abnormalities; is a Myxoma; is a Multiple Abnormalities
